Organism: Rattus norvegicus
Source: Alliance of Genome Resources disease annotations
Evidence codes: IEA electronic annotation

Associated genes (1):
- Card14 (caspase recruitment domain family, member 14): implicated via orthology, IEA based on CARD14 (Hsa), Card14 (Mmu)

Disease: pityriasis rubra pilaris
A skin disease that is characterized by hyperkeratotic follicular papules coalescing into orange-red scaly plaques, islands of sparing, and palmoplantar keratoderma.
Identifier: DOID:9212
Synonyms: Devergie's disease; PRP
Parent terms: is a Pityriasis
